Ndc80 complex (GO:0031262)
Homo sapiens, miEAA, GO Annotations indirect mature

microRNAs (108):
- hsa-miR-1-3p
- hsa-miR-1206
- hsa-miR-1255a
- hsa-miR-1255b-5p
- hsa-miR-135b-3p
- hsa-miR-192-5p
- hsa-miR-193b-3p
- hsa-miR-214-5p
- hsa-miR-215-5p
- hsa-miR-221-3p
- hsa-miR-26b-5p
- hsa-miR-3120-5p
- hsa-miR-3121-5p
- hsa-miR-3156-5p
- hsa-miR-340-3p
- hsa-miR-3612
- hsa-miR-3613-3p
- hsa-miR-3664-5p
- hsa-miR-3672
- hsa-miR-3674
- hsa-miR-3675-3p
- hsa-miR-369-3p
- hsa-miR-371a-5p
- hsa-miR-371b-5p
- hsa-miR-372-5p
- hsa-miR-373-5p
- hsa-miR-374a-5p
- hsa-miR-374b-5p
- hsa-miR-3914
- hsa-miR-4443
- hsa-miR-4486
- hsa-miR-4649-5p
- hsa-miR-4684-5p
- hsa-miR-4738-3p
- hsa-miR-4797-5p
- hsa-miR-548a-3p
- hsa-miR-548a-5p
- hsa-miR-548ab
- hsa-miR-548ac
- hsa-miR-548ad-5p
- hsa-miR-548ae-3p
- hsa-miR-548ae-5p
- hsa-miR-548ah-3p
- hsa-miR-548aj-3p
- hsa-miR-548ak
- hsa-miR-548am-3p
- hsa-miR-548am-5p
- hsa-miR-548ap-5p
- hsa-miR-548aq-3p
- hsa-miR-548aq-5p
- hsa-miR-548ar-3p
- hsa-miR-548ar-5p
- hsa-miR-548as-5p
- hsa-miR-548au-5p
- hsa-miR-548av-5p
- hsa-miR-548ay-5p
- hsa-miR-548az-3p
- hsa-miR-548b-5p
- hsa-miR-548bb-3p
- hsa-miR-548bb-5p
- hsa-miR-548c-5p
- hsa-miR-548d-3p
- hsa-miR-548d-5p
- hsa-miR-548e-3p
- hsa-miR-548f-3p
- hsa-miR-548h-3p
- hsa-miR-548h-5p
- hsa-miR-548i
- hsa-miR-548j-3p
- hsa-miR-548j-5p
- hsa-miR-548k
- hsa-miR-548l
- hsa-miR-548o-5p
- hsa-miR-548w
- hsa-miR-548x-3p
- hsa-miR-548y
- hsa-miR-548z
- hsa-miR-5582-3p
- hsa-miR-5586-3p
- hsa-miR-559
- hsa-miR-5690
- hsa-miR-5692b
- hsa-miR-5692c
- hsa-miR-616-5p
- hsa-miR-650
- hsa-miR-6512-3p
- hsa-miR-6514-3p
- hsa-miR-6515-5p
- hsa-miR-6516-3p
- hsa-miR-661
- hsa-miR-665
- hsa-miR-6720-5p
- hsa-miR-6729-5p
- hsa-miR-6811-3p
- hsa-miR-6827-3p
- hsa-miR-6834-3p
- hsa-miR-6849-3p
- hsa-miR-6864-3p
- hsa-miR-6888-3p
- hsa-miR-7156-3p
- hsa-miR-759
- hsa-miR-7977
- hsa-miR-8054
- hsa-miR-8065
- hsa-miR-8084
- hsa-miR-873-3p
- hsa-miR-92b-3p
- hsa-miR-939-3p
